# TNFRSF12A

Organism: Homo sapiens
Source: miEAA, NPInter mature

microRNAs (55):
- hsa-miR-205-3p
- hsa-miR-4313
- hsa-miR-370-3p
- hsa-miR-3167
- hsa-miR-32-3p
- hsa-miR-4259
- hsa-miR-212-5p
- hsa-miR-302b-3p
- hsa-miR-1913
- hsa-miR-1207-3p
- hsa-miR-2909
- hsa-miR-593-3p
- hsa-miR-372-3p
- hsa-miR-3150a-3p
- hsa-miR-505-3p
- hsa-miR-4290
- hsa-miR-571
- hsa-miR-151a-3p
- hsa-miR-516b-3p
- hsa-miR-373-3p
- hsa-miR-3194-5p
- hsa-miR-193b-3p
- hsa-miR-1296-5p
- hsa-miR-125a-3p
- hsa-miR-4279
- hsa-miR-19a-3p
- hsa-miR-224-3p
- hsa-miR-3174
- hsa-miR-324-3p
- hsa-miR-339-5p
- hsa-miR-105-3p
- hsa-miR-26b-3p
- hsa-miR-4292
- hsa-miR-1827
- hsa-miR-3151-5p
- hsa-miR-17-3p
- hsa-miR-106a-3p
- hsa-miR-223-3p
- hsa-miR-940
- hsa-miR-3184-3p
- hsa-miR-520d-5p
- hsa-miR-302a-3p
- hsa-miR-221-3p
- hsa-miR-346
- hsa-miR-224-5p
- hsa-miR-1197
- hsa-miR-328-3p
- hsa-miR-493-5p
- hsa-miR-4287
- hsa-miR-3135a
- hsa-miR-19b-1-5p
- hsa-miR-615-3p
- hsa-miR-1914-3p
- hsa-miR-4316
- hsa-miR-302d-3p
